Organism: Homo sapiens
Source: Harmonizome dataset COSMIC Cell Line Gene Mutation Profiles
Set type: cell line
Association: gene-cell line associations by mutation of gene in cell line
Measurement: gene mutation by data aggregation

Genes (168):
ABCA10, ABCA12, ACOT12, ACTL9, ADCY9, ADD3, ADNP2, AKAP5, ANKIB1, ANKLE1, ANKRD24, ART4, ATP6V0A1, ATXN3, BSDC1, BTN1A1, CAMTA2, CCDC7, CCDC8, CDHR3, CNTNAP4, COBLL1, COL6A3, CRIPAK, CST4,
CYLD, CYP4Z1, DAAM2, DHRS7C, DISP1, DLGAP1, DMXL1, DNAJC10, DPF2, DROSHA, EFL1, EMX2, EPHA2, ERC2, ESRRG, EXOC1, F3, FAAH, FLNA, FLNB, FMN2, FOXM1, FRG1, FSCN1, GALE,
GNAO1, GOLGA7B, GPANK1, GPR137, GUCY2F, HES1, HHLA1, HNRNPAB, IRX5, ITGAD, KCTD18, KIF21A, KRTAP10-6, KRTAP5-2, KRTAP5-5, LAD1, LARP4B, LCT, LILRB3, LILRB4, LILRB5, LIPE, LRRC23, LRRIQ1, LTBP4,
MAP3K12, MAP4, MAPK8IP2, MARCO, MCM3AP, MIGA1, MMEL1, MTMR4, MYH11, MYO15A, MYO5B, NAA25, NCF2, NEDD9, NF2, NLRP2, OTX1, P2RY10, PAPPA2, PBRM1, PCDH7, PCDHB4, PCDHB5, PHKG1, PIGG,
PKD1, PKD1L1, PKN1, PLAAT1, PLEKHG3, PLIN4, PLK4, PLXNA1, PLXNB2, POLR1B, POLR2E, POLR3A, POU6F2, PPM1M, PRAMEF11, PREX2, PRPF38A, PTPRB, PTTG1IP, RAB11FIP2, RBP3, RGPD4, RP1L1, RPL14, RRP1B,
RTTN, SALL3, SBK1, SCNN1G, SDR16C5, SEC16A, SFTA3, SH3RF2, SHANK1, SIMC1, SLC25A39, SLC7A5, SLC8B1, SMO, SPECC1L, SUMF1, SYNE1, SYNE2, TBL1X, TCHH, TCHHL1, TDRD6, TEX14, TLR2, TMEM132C,
TOM1, TPD52L1, TTN, USP30, USP6NL, VCPKMT, VWA2, WDFY4, WWC1, XIRP1, ZBTB21, ZFHX3, ZNF438, ZNF584, ZNF598, ZNF614, ZNF688, ZZEF1

Set: ACHN
